GO term: fructose-1-phosphatase activity
Species: Homo sapiens
Database: Gene Ontology annotations
Description: Catalysis of the reaction: beta-D-fructose 1-phosphate + H2O = D-fructose + phosphate.
Identifier: GO:0103026
Parent terms: is a phosphatase activity
Aspect: molecular function
Evidence codes: EXP inferred from experiment; IDA direct assay; IEA electronic annotation

Genes annotated directly (2):
- DCPH1 (damage control phosphatase 1): enables, IDA PMID:32682077; IEA
- IMPA1 (inositol monophosphatase 1): enables, EXP PMID:17068342; IEA
